Organism: Homo sapiens
Source: TFLink, small-scale evidence

Targets (3):
- CDKN1A (cyclin dependent kinase inhibitor 1A): inferred by curator [TRRUST]; PMID 29087512, 15280358
- PCYT1A (phosphate cytidylyltransferase 1A, choline): inferred by curator [TRRUST]; PMID 14702349, 29087512
- TALDO1 (transaldolase 1): chromatin immunoprecipitation assay, inferred by curator [GTRD, TRRUST]; PMID 14702349, 29087512, 27924024

Transcription factor: ZNF76 (zinc finger protein 76)
